Organism: Mus musculus (genes given as human orthologs)
Source: Harmonizome dataset MPO Gene-Phenotype Associations
Set type: phenotype
Association: gene-phenotype associations from phenotyping studies of knockout mice
Measurement: association by various assays depending on phenotype

Genes (1):
EN2

Gene list: abnormal cerebellum hemisphere lobule morphology
any structural anomaly of the region of a cerebellar lobule that resides in either of the lateral sections of the cerebellum outside the vermis; in mammals, the vermis portion of the cerebellum has a foliation pattern along the AP axis that is distinct from the lateral cerebellar hemispheres; distinct species specific differences in hemisphere lobulation occurs among mammals, with greatest complexity in primates (Mammalian Phenotype Ontology, MP_0009963)
Link: http://www.informatics.jax.org/searches/Phat.cgi?id=MP:0009963
